Organism: Nakaseomyces glabratus CBS 138
Source: Gene Ontology annotations
Aspect: molecular function
Evidence codes: ISM sequence model; ISO sequence orthology

Genes annotated directly (8):
- tP(UGG)1 (tRNA-Pro): enables, ISM PMID:9023104
- tP(UGG)2 (tRNA-Pro): enables, ISM PMID:9023104
- tP(UGG)3 (tRNA-Pro): enables, ISM PMID:9023104
- tP(UGG)4 (tRNA-Pro): enables, ISM PMID:9023104
- tP(UGG)5 (tRNA-Pro): enables, ISM PMID:9023104
- tP(UGG)6 (tRNA-Pro): enables, ISM PMID:9023104
- tP(UGG)7 (tRNA-Pro): enables, ISM PMID:9023104
- tP(UGG)8mt: enables, ISM PMID:9023104; ISO PMID:12527359

GO term: CCA codon-amino acid adaptor activity
A triplet codon-amino acid adaptor activity that recognizes a CCA codon.
Identifier: GO:0033423
Parent terms: is a triplet codon-amino acid adaptor activity
